# TG(22:2(13Z,16Z)/15:0/22:5(7Z,10Z,13Z,16Z,19Z))

Organism: Homo sapiens
Source: Harmonizome dataset HMDB Metabolites of Enzymes
Set type: metabolite
Association: protein-metabolite associations by manual literature curation
Measurement: association by literature curation

Genes (34):
- APOA1 (apolipoprotein A1)
- APOA4 (apolipoprotein A4)
- APOA5 (apolipoprotein A5)
- APOB (apolipoprotein B)
- APOC3 (apolipoprotein C3)
- APOE (apolipoprotein E)
- CD36 (CD36 molecule (CD36 blood group))
- CEL (carboxyl ester lipase)
- CES1 (carboxylesterase 1)
- CETP (cholesteryl ester transfer protein)
- CPT1A (carnitine palmitoyltransferase 1A)
- CPT1B (carnitine palmitoyltransferase 1B)
- CPT2 (carnitine palmitoyltransferase 2)
- DGAT1 (diacylglycerol O-acyltransferase 1)
- DGAT2 (diacylglycerol O-acyltransferase 2)
- LIPA (lipase A, lysosomal acid type)
- LIPC (lipase C, hepatic type)
- LIPE (lipase E, hormone sensitive type)
- LIPF (lipase F, gastric type)
- LIPG (lipase G, endothelial type)
- LPL (lipoprotein lipase)
- MGLL (monoglyceride lipase)
- MOGAT1 (monoacylglycerol O-acyltransferase 1)
- MOGAT2 (monoacylglycerol O-acyltransferase 2)
- MOGAT3 (monoacylglycerol O-acyltransferase 3)
- MTTP (microsomal triglyceride transfer protein)
- P4HB (prolyl 4-hydroxylase subunit beta)
- PLB1 (phospholipase B1)
- PNLIP (pancreatic lipase)
- PNLIPRP1 (pancreatic lipase related protein 1)
- PNLIPRP2 (pancreatic lipase related protein 2 (gene/pseudogene))
- PNPLA3 (patatin like domain 3, 1-acylglycerol-3-phosphate O-acyltransferase)
- PNPLA4 (patatin like domain 4, phospholipase and triacylglycerol lipase)
- SLC27A1 (solute carrier family 27 member 1)

Link: http://www.hmdb.ca/metabolites/HMDB54358
